# peptidoglycan binding

Organism: Rattus norvegicus
Source: Gene Ontology annotations
Aspect: molecular function
Evidence codes: IEA electronic annotation; ISO sequence orthology; ISS sequence or structural similarity

Interacting selectively and non-covalently, in a non-covalent manner, with peptidoglycan, any of a class of glycoconjugates found in bacterial cell walls.

Genes annotated directly (2):
- Pglyrp1 (peptidoglycan recognition protein 1): enables, IEA; ISS; ISO
- Jchain (joining chain of multimeric IgA and IgM): contributes to, IEA; ISO

Genes annotated directly: enables, IEA; ISO (7):
- Lysmd3 (LysM domain containing 3)
- Nod1 (nucleotide-binding oligomerization domain containing 1)
- Nod2 (nucleotide-binding oligomerization domain containing 2)
- Pglyrp2 (peptidoglycan recognition protein 2)
- Pglyrp4 (peptidoglycan recognition protein 4)
- Reg3g (regenerating family member 3 gamma)
- Zg16 (zymogen granule protein 16)

Genes annotated directly: enables, ISO (5):
- Tlr2 (toll-like receptor 2)
- Trem2 (triggering receptor expressed on myeloid cells 2)
- Hk1 (hexokinase 1)
- LOC134485743 (peptidoglycan recognition protein 3-like)
- Pglyrp3 (peptidoglycan recognition protein 3)

Identifier: GO:0042834
Parent terms: is a glycosaminoglycan binding
